# cfa-miR-8806

Organism: Canis lupus familiaris
Source: miRDB v6.0
Method: targets predicted by MirTarget, scored from 50 to 100; a score above 80 is most likely real

Predicted targets, score 80 to 90 (66):
ACKR4 PKP2 GLTP CCDC102B PMFBP1 PCDH18 SEPHS1 POLR3G ITGBL1 POLDIP2 COL21A1 NFYC P2RY13 FGD4 VARS2 RNLS TMEM230 ATG16L2 KIAA2013 EPG5 ALG9 LOC102152131 LMTK2 NAALADL2 ADH5
DHX40 ENPP6 C32H4orf17 LCMT1 CAVIN4 SVIL UOX HACE1 TMEM260 GFPT2 KCNJ15 VSIG1 ANKRD49 ERGIC1 TRMT10B SPATA1 LCA5 MMP8 MLH3 CAV2 PSD3 LOC488134 UBQLN1 UBE2V2 SCN11A
MAN1A1 RNF212B MTMR6 HOXB2 SMIM15 AASDH CHIC1 NBN PLPPR1 NEGR1 PABIR2 ATP6V1A TMEM245 CHMP2B ZDHHC14 LOC102156842

Predicted targets, score 90 to 100 (26):
- ST8SIA3 (ST8 alpha-N-acetyl-neuraminide alpha-2,8-sialyltransferase 3)
- DR1 (down-regulator of transcription 1)
- PAFAH1B1 (platelet activating factor acetylhydrolase 1b regulatory subunit 1)
- ESF1 (ESF1 nucleolar pre-rRNA processing protein homolog)
- TJP1 (tight junction protein 1)
- MTRF1L (mitochondrial translation release factor 1 like)
- HEATR3 (HEAT repeat containing 3)
- GABRG2 (gamma-aminobutyric acid type A receptor subunit gamma2)
- ARPP19 (cAMP regulated phosphoprotein 19)
- LOC492114 (DDB1- and CUL4-associated factor 12-like protein 2)
- QNG1 (Q-nucleotide N-glycosylase 1)
- NCOA1 (nuclear receptor coactivator 1)
- SMAD5 (SMAD family member 5)
- STARD9 (StAR related lipid transfer domain containing 9)
- LOC100855642 (keratin-associated protein 12-1-like)
- CDC40 (cell division cycle 40)
- MLF1 (myeloid leukemia factor 1)
- MTMR2 (myotubularin related protein 2)
- ERP27 (endoplasmic reticulum protein 27)
- OLFM3 (olfactomedin 3)
- TMEM170B (transmembrane protein 170B)
- INTS7 (integrator complex subunit 7)
- SLF2 (SMC5-SMC6 complex localization factor 2)
- PLAAT3 (phospholipase A and acyltransferase 3)
- TBCK (TBC1 domain containing kinase)
- ABHD17B (abhydrolase domain containing 17B, depalmitoylase)

Transcript models since retired from RefSeq, score 80 or more (121):
XM_014121709 XM_014108580 XM_848173 XM_014109280 XM_014122768 XM_005628223 XM_005639937 XM_014107748 XM_843981 XM_540970 XM_014113093 XM_542901 XM_014116271 XM_532891 XM_014112567 XM_005626569 XM_005633578 XM_014113010 XM_014120138 XM_014122200 XM_005621311 XM_014120659 XM_005635047 XM_014121492 XM_014120139
XM_014114644 XM_014106857 XM_005628348 XM_014106648 XM_014120662 XM_005629934 XM_014120006 XM_014106471 XM_005628746 XM_014119761 XM_014107197 XM_014109478 XM_014106656 XM_845738 XM_005617133 XM_005629198 XM_014109481 XM_014122047 XM_014116072 XM_005642368 XM_005639934 XM_014113009 XM_005618555 XM_014109278 XM_014118820
XM_005630200 XM_014112563 XM_014109475 XM_014106654 XM_014121711 XM_005636994 XM_014111152 XM_014106653 XM_014118069 XM_014108501 XM_005637005 XM_860551 XM_005628222 XM_005619205 XM_014120658 XM_845704 XM_014118067 XM_005629199 XM_014109281 XM_005629723 XM_014109279 XM_005637629 XM_014117469 XM_014120004 XM_005626014
XM_005639938 XM_005615988 XM_005637954 XM_005615987 XM_005633327 XM_005623379 XM_005627562 XM_005629722 XM_005621310 XM_005618556 XM_014114869 XM_005628867 XM_005637955 XM_014109480 XM_014116623 XM_005618558 XM_539278 XM_005629604 XM_014120343 XM_005629197 XM_014109826 XM_014109479 XM_014120003 XM_014120137 XM_014116073
XM_005638106 XM_005634818 XM_014112564 XM_005619206 XM_014109832 XM_005638104 XM_005627560 XM_014112565 XM_014118068 XM_014120005 XM_005621312 XM_005618559 XM_014120661 XM_014120822 XM_014117468 XM_014109821 XM_005626015 XM_005622000 XM_014122457 XM_014109476 XM_014112226
